Organism: Homo sapiens
Source: Comparative Toxicogenomics Database

Marker or mechanism genes (4):
- ERCC2 (ERCC excision repair 2, TFIIH core complex helicase subunit): PMID 17050553
- GJB3 (gap junction protein beta 3): PMID 16297190
- KRT1 (keratin 1): OMIM 113800
- GJB4 (gap junction protein beta 4): PMID 16297190

Disease: Hyperkeratosis, Epidermolytic
Identifier: MESH:D017488
